GO Biological Process Annotations
Organism: Homo sapiens
Source: Harmonizome
curated annotations of genes with biological processes

## umbilical cord morphogenesis
The process in which the anatomical structures of the umbilical cord are generated and organized. The umbilical cord is an organ or embryonic origin consisting of the 2 umbilical arteries and the one umbilical vein. The umbilical cord connects the cardiovascular system of the fetus to the mother via the placenta. (Gene Ontology, GO_0036304)
Genes: HEY1, HEY2

## modulation of programmed cell death in other organism involved in symbiotic interaction
Any process in which an organism modulates the frequency, rate or extent of programmed cell death in a second organism, where the two organisms are in a symbiotic interaction. (Gene Ontology, GO_0052248)
Genes: BAD, BCL2L1, BCL2L11, SERPINB9

## regulation of cilium beat frequency involved in ciliary motility
Any process that modulates the frequency of cilium beating involved in ciliary motility. (Gene Ontology, GO_0060296)
Genes: BBS2, BBS4, CATSPER1, CCSAP, CFAP20, MKKS

## negative regulation of double-strand break repair via nonhomologous end joining
Any process that stops, prevents or reduces the frequency, rate or extent of double-strand break repair via nonhomologous end joining. (Gene Ontology, GO_2001033)
Genes: HMGA2

## positive regulation of mineralocorticoid secretion
Any process that activates or increases the frequency, rate or extent of mineralocorticoid secretion. (Gene Ontology, GO_2000857)
Genes: BMP6, C1QTNF1

## negative regulation of hydrogen peroxide metabolic process
Any process that decreases the frequency, rate or extent of the chemical reactions and pathways involving hydrogen peroxide. (Gene Ontology, GO_0010727)
Genes: HDAC6, HP, MMP3, MPV17L

## regulation of hydrogen peroxide-mediated programmed cell death
Any process that modulates the frequency, rate or extent of hydrogen peroxide-mediated programmed cell death. (Gene Ontology, GO_1901298)
Genes: HDAC6, HGF, MET, PARK7, PINK1

## negative regulation of retinoic acid biosynthetic process
Any process that stops, prevents or reduces the frequency, rate or extent of retinoic acid biosynthetic process. (Gene Ontology, GO_1900053)
Genes: AKR1C3

## regulation of cilium movement involved in cell motility
Any process that modulates the rate frequency or extent of cilium movement involved in ciliary motility. (Gene Ontology, GO_0060295)
Genes: BBS2, BBS4, CATSPER1, CCSAP, CFAP20, MKKS

## negative regulation of dopamine uptake involved in synaptic transmission
Any process that stops, prevents, or reduces the frequency, rate or extent of the directed movement of dopamine into a presynaptic neuron or glial cell. (Gene Ontology, GO_0051585)
Genes: SNCA

## smooth endoplasmic reticulum calcium ion homeostasis
Any process involved in the maintenance of an internal steady state of calcium ions within the smooth endoplasmic reticulum of a cell or between the smooth endoplasmic reticulum and its surroundings. (Gene Ontology, GO_0051563)
Genes: APP, PSEN1

## positive regulation of calcium-independent cell-cell adhesion
Any process that activates or increases the frequency, rate or extent of calcium-independent cell-cell adhesion. (Gene Ontology, GO_0051041)
Genes: CX3CL1

## regulation of cerebellar granule cell precursor proliferation
The process that modulates the frequency, rate or extent of granule cell precursor proliferation. (Gene Ontology, GO_0021936)
Genes: CEND1, EGF, GPR37L1, IGF1, SLC6A4

## positive regulation of pri-mirna transcription from rna polymerase ii promoter
Any process that activates or increases the frequency, rate or extent of pri-miRNA transcription from RNA polymerase II promoter. (Gene Ontology, GO_1902895)
Genes: GNL3, SMARCA4, TERT

## positive regulation of synaptic vesicle exocytosis
Any process that activates or increases the frequency, rate or extent of synaptic vesicle exocytosis. (Gene Ontology, GO_2000302)
Genes: NLGN1, UNC13B

## regulation of anti-mullerian hormone signaling pathway
Any process that modulates the frequency, rate or extent of anti-Mullerian hormone signaling pathway. (Gene Ontology, GO_1902612)
Genes: AMHR2

## negative regulation of mitochondrial rna catabolic process
Any process that stops, prevents, or reduces the frequency, rate or extent of the chemical reactions and pathways involving catabolism in the mitochondrion of RNA transcribed from the mitochondrial genome. (Gene Ontology, GO_0000961)
Genes: LRPPRC, SLIRP

## protein transport into plasma membrane raft
The directed movement of a protein into a plasma membrane raft. (Gene Ontology, GO_0044861)
Genes: ATP1B1, CLIP1, TSC2

## trans-golgi network membrane organization
A process which results in the assembly, arrangement of constituent parts, or disassembly of a trans-Golgi network membrane. (Gene Ontology, GO_0098629)
Genes: AZIN2

## positive regulation of granzyme b production
Any process that activates or increases the frequency, rate, or extent of production of granzyme B. (Gene Ontology, GO_0071663)
Genes: XCL1

## positive regulation of cell proliferation by vegf-activated platelet derived growth factor receptor signaling pathway
A series of molecular signals initiated by the binding of a vascular endothelial growth factor (VEGF) to a platelet-derived growth factor receptor (PDGFR) on the surface of a cell, which activates or increases the frequency, rate or extent of cell proliferation. (Gene Ontology, GO_0038091)
Genes: PDGFRA, PDGFRB, VEGFA

## proton-transporting v-type atpase complex assembly
The aggregation, arrangement and bonding together of a proton-transporting V-type ATPase complex, proton-transporting two-sector ATPase complex that couples ATP hydrolysis to the transport of protons across a concentration gradient. (Gene Ontology, GO_0070070)
Genes: ALDOB, ATP6V0A1, ATP6V0A2, ATP6V0A4, TCIRG1, VMA21

## negative regulation of hypoxia-induced intrinsic apoptotic signaling pathway
Any process that stops, prevents or reduces the frequency, rate or extent of hypoxia-induced intrinsic apoptotic signaling pathway. (Gene Ontology, GO_1903298)
Genes: HYOU1, PINK1, TMBIM6

## l-glutamate uptake involved in synaptic transmission
The uptake of L-glutamate by neurons or glial cells. This process leads to inactivation and recycling of neurotransmitters. (Gene Ontology, GO_0051935)
Genes: CLN8, KCNJ10

## positive regulation of toll-like receptor 7 signaling pathway
Any process that activates or increases the frequency, rate, or extent of toll-like receptor 7 signaling pathway. (Gene Ontology, GO_0034157)
Genes: RSAD2

## cerebral cortex gabaergic interneuron migration
The migration of GABAergic interneuron precursors from the subpallium to the cerebral cortex. (Gene Ontology, GO_0021853)
Genes: ARX, CNTN2, DRD1, DRD2, FEZF2, LHX6

## negative regulation of natural killer cell differentiation
Any process that stops, prevents, or reduces the frequency, rate or extent of natural killer cell differentiation. (Gene Ontology, GO_0032824)
Genes: PGLYRP1, PGLYRP2, PGLYRP3, PGLYRP4

## negative regulation of voltage-gated potassium channel activity involved in ventricular cardiac muscle cell action potential repolarization
Genes: RNF207

## positive regulation of hematopoietic stem cell migration
Any process that activates or increases the frequency, rate or extent of hematopoietic stem cell migration. (Gene Ontology, GO_2000473)
Genes: CCR2, PTPRC

## negative regulation of plasmacytoid dendritic cell cytokine production
Any process that stops, prevents, or reduces the frequency, rate, or extent of plasmacytoid dendritic cell cytokine production. (Gene Ontology, GO_0002737)
Genes: BST2

